histone H3-K9 demethylation (GO:0033169)
Mus musculus, miEAA, GO Annotations indirect mature

microRNAs (7):
- mmu-let-7b-5p
- mmu-miR-136-5p
- mmu-miR-223-3p
- mmu-miR-24-3p
- mmu-miR-425-5p
- mmu-miR-466l-3p
- mmu-miR-7b-5p
